Set: endosomal transport (GO:0016197)
Species: Caenorhabditis elegans
Database: WormEnrichr library Coexpression Predicted GO Biological Process 2018
Set type: genes predicted for the term from their co-expression with genes already linked to it

Genes (170):
ccnk-1 pgm-3 cpna-3 nmy-2 fem-3 acl-11 sel-5 aap-1 snpc-1.2 uba-1 tbp-1 cyb-2.1 gfl-1 ima-1 ran-5 usp28 vps-26 idi-1 clk-2 cec-10 mdt-8 sur-2 vacl-14 tbc-20 arl-8
gon-4 fcho-1 sqv-7 arx-2 tbck-1 gon-14 pos-1 ZK973.1 marc-3 aka-1 eif-2A ssup-72 ikke-1 npp-14 vps-39 mex-5 ari-1.4 srdf-3 ztf-8 ufd-3 kin-4 hrde-1 gtf-2H3 xpa-1 sqv-5
tbc-2 T05H10.1 puf-8 cdc-25.1 dvc-1 puf-5 sin-3 mrp-4 lem-3 taf-11.3 pgap-1 hmp-2 hop-1 nprl-3 depd-5 spr-2 age-1 ehbp-1 par-3 sup-17 ccz-1 glp-1 cpb-3 rpt-1 fem-2
inx-22 lst-4 rga-3 gla-3 pup-2 pak-2 ima-2 wee-1.3 rict-1 nish-1 T03F1.12 dagl-2 rcor-1 rab-21 daz-1 hpo-9 nos-1 mex-6 C17G10.1 mes-1 zwl-1 zif-1 unc-71 meg-2 nyn-2
spn-4 pzf-1 Y57G11C.33 sinh-1 F26F2.7 gld-3 csb-1 edc-3 air-1 ints-2 zyg-11 lat-1 tdpt-1 dscc-1 daf-18 cpg-1 fsn-1 trpp-10 xpf-1 ooc-3 cyb-2.2 usp-46 tsen-54 cdc-48.1 rnp-8
oma-2 lin-45 rtel-1 mre-11 polq-1 mut-7 meg-1 nfx-1 plin-1 zipt-11 hxk-1 usip-1 pie-1 orc-1 crml-1 samp-1 ulp-1 zyg-9 meg-4 mes-4 wdr-20 slfl-5 met-2 zipt-7.1 ced-4
rrf-3 puf-6 chin-1 swah-1 atx-3 C04B4.2 pfn-1 srgp-1 ced-2 mex-1 abi-1 gex-3 nse-1 apc-17 him-1 F52C6.3 mif-3 apr-1 exos-3 eipr-1
